GO term: ribosomal large subunit biogenesis
Species: Saccharomyces cerevisiae S288C
Database: Gene Ontology annotations
Description: A cellular process that results in the biosynthesis of constituent macromolecules, assembly, and arrangement of constituent parts of a large ribosomal subunit; includes transport to the sites of protein synthesis.
Identifier: GO:0042273
Synonyms: ribosomal large subunit biogenesis and assembly
Parent terms: is a ribonucleoprotein complex biogenesis; part of ribosome biogenesis
Child terms with annotated genes: ribosomal large subunit assembly (56); maturation of LSU-rRNA (71)
Aspect: biological process
Evidence codes: IBA biological aspect of ancestor; IDA direct assay; IEA electronic annotation; IGI genetic interaction; IMP mutant phenotype; IPI physical interaction; NAS non-traceable author statement

Genes annotated directly (59):
- ACL1 (ribosomal protein chaperone ACL1): involved in, IGI with RPL1A PMID:41909949; IMP PMID:41909949
- ACL4 (Acl4p): involved in, IMP PMID:25936803; IMP PMID:26447800
- AFG2 (AAA family ATPase AFG2): involved in, IMP PMID:17646390; IMP PMID:23185031; IMP PMID:24371142; IBA
- ALB1 (Alb1p): involved in, IGI with ARX1 PMID:16651379; IPI with ARX1 PMID:16651379
- BCL1 (ribosomal protein chaperone BCL1): involved in, IGI with RPL1A PMID:41909949; IMP PMID:41909949
- BMT2 (25S rRNA (adenine2142-N1)-methyltransferase): involved in, IDA PMID:35139378
- CIC1 (Cic1p): involved in, IDA PMID:27643814
- DBP6 (putative ATP-dependent RNA helicase DBP6): involved in, NAS PMID:17145778
- ERB1 (ribosome biogenesis protein ERB1): involved in, IPI with NOP7 PMID:16287855; IPI with YTM1 PMID:16287855; IDA PMID:18448671; IEA
- HAS1 (ATP-dependent RNA helicase HAS1): involved in, IMP PMID:15049817; IMP PMID:23788678
- HRR25 (serine/threonine protein kinase HRR25): involved in, IMP PMID:18256024
- JIP5 (Jip5p): involved in, IMP PMID:19806183
- JJJ1 (Jjj1p): involved in, IMP PMID:17242366
- LOC1 (Loc1p): involved in, IMP PMID:11583614; IPI with NOP7 PMID:11583614; IMP PMID:27458021; IMP PMID:31779129; 2 more
- MAK11 (Mak11p): involved in, IMP PMID:7739558
- MAK16 (ribosome biosynthesis protein MAK16): involved in, IMP PMID:7739558; IEA
- MAK21 (RNA-binding ribosome biosynthesis protein MAK21): involved in, IDA PMID:11371346; IMP PMID:11371346; IMP PMID:23209026
- MAK5 (ATP-dependent RNA helicase): involved in, IMP PMID:13680366; IMP PMID:7739558
- MRT4 (ribosome assembly factor MRT4): involved in, IMP PMID:11583614; IBA; IEA
- MTQ2 (S-adenosylmethionine-dependent methyltransferase): involved in, IMP PMID:33166396
- NIP7 (ribosome biosynthesis protein NIP7): involved in, IMP PMID:9271378; IBA
- NOC2 (mRNA-binding ribosome synthesis protein NOC2): involved in, IDA PMID:11371346; IMP PMID:11371346; IMP PMID:23209026; IBA
- NOC3 (Noc3p): involved in, IDA PMID:11371346; IMP PMID:11371346
- NOG1 (putative GTPase NOG1): involved in, IDA PMID:16888624; IMP PMID:17443350; IBA
- NOP15 (rRNA-binding ribosome biosynthesis protein NOP15): involved in, IDA PMID:27643814
- NOP16 (Nop16p): involved in, IMP PMID:11583614; IBA
- NOP2 (rRNA (cytosine-C5-)-methyltransferase NOP2): involved in, IMP PMID:8972218
- NOP4 (mRNA-binding ribosome biosynthesis protein NOP4): involved in, IMP PMID:8039505
- NOP7 (mRNA-binding ribosome synthesis protein NOP7): involved in, IDA PMID:18448671; IDA PMID:27643814; IEA
- NOP8 (Nop8p): involved in, NAS PMID:17145778; IMP PMID:9891085
- NSA1 (ribosome biosynthesis protein NSA1): involved in, IMP PMID:11583614; IEA; IBA
- NSA2 (rRNA-processing protein NSA2): involved in, IMP PMID:11583614
- NUG1 (RNA-binding GTPase NUG1): involved in, IEA
- PRP43 (DEAH-box ATP-dependent RNA helicase PRP43): involved in, IMP PMID:16382143
- PUF6 (Puf6p): involved in, IMP PMID:19806183; IMP PMID:27458021; IMP PMID:31779129
- RBP95 (RNA-binding ribosome assembly factor RBP95): involved in, IMP PMID:36018804
- REH1 (Reh1p): involved in, IGI with REI1 PMID:19433447; IBA; IEA
- REI1 (Rei1p): involved in, IGI with RPL25 PMID:16648468; IMP PMID:16648468; IMP PMID:16651379; IBA; 1 more
- RIX7 (putative AAA family ATPase RIX7): involved in, IGI with NSA1 PMID:18559667; IMP PMID:18559667; IEA
- RLI1 (Fe-S cluster-binding ribosome biosynthesis protein): involved in, IMP PMID:15277527; IDA PMID:26182403
- RLP24 (ATPase-activating ribosome biosynthesis protein): involved in, IMP PMID:11583614; IBA
- RLP7 (Rlp7p): involved in, IMP PMID:11087857; IDA PMID:23945946
- RPL2A (60S ribosomal protein uL2 RPL2A): involved in, IMP PMID:18263608
- RPL7A (60S ribosomal protein uL30 RPL7A): involved in, IDA PMID:23945946
- RPL7B (60S ribosomal protein uL30 RPL7B): involved in, IDA PMID:23945946
- RRP14 (ribosome biosynthesis protein RRP14): involved in, IMP PMID:17272295; IMP PMID:17804645; IBA
- RRP8 (25S rRNA (adenine645-N1)-methyltransferase): involved in, IGI with GAR1 PMID:23180764
- RRS1 (ribosome biogenesis protein RRS1): involved in, IMP PMID:10688653; IBA
- RSA3 (Rsa3p): involved in, NAS PMID:17145778
- SDA1 (Sda1p): involved in, IMP PMID:15107621; IEA; IBA
- SNR190 (ncRNA): involved in, IMP PMID:34686656
- SQT1 (Sqt1p): involved in, IMP PMID:26112308
- SYO1 (Syo1p): involved in, IMP PMID:19806183; IBA
- TIF4631 (translation initiation factor eIF4G): involved in, IMP PMID:19806183
- TIF6 (translation initiation factor 6): involved in, IMP PMID:10206977; IMP PMID:11238882; IEA
- TRM112 (RNA methylation protein TRM112): involved in, IMP PMID:22956767
- URB1 (Urb1p): involved in, NAS PMID:17145778
- URB2 (ribosome biogenesis protein URB2): involved in, NAS PMID:17145778
- YTM1 (Ytm1p): involved in, IMP PMID:11583614; IDA PMID:18448671; IBA; IEA

Genes annotated directly: involved in, IBA (5):
EBP2, RPL14A, RPL14B, RPL33A, RPL33B

Complexes and other annotated entities (4):
- NOC2-NOC3 pre-ribosome maturation complex: involved in, IDA PMID:11371346
- NOP8 60s ribosome pre-assembly complex: involved in, NAS PMID:17145778
- NOC1-NOC2 pre-ribosome maturation complex: involved in, IDA PMID:11371346
- PeBoW complex: involved in, IDA PMID:18448671

Further genes annotated to more specific terms (74):
- RIX1 (Rix1p)
- RPL12A (60S ribosomal protein uL11 RPL12A)
- MTG2 (putative GTPase MTG2)
- RPL5 (60S ribosomal protein uL18 RPL5)
- RPL8A (60S ribosomal protein eL8 RPL8A)
- SSF2 (rRNA-binding ribosome biosynthesis protein)
- HPM1 (protein-histidine N-methyltransferase)
- SSF1 (rRNA-binding ribosome biosynthesis protein)
- RPL6B (60S ribosomal protein eL6 RPL6B)
- DBP9 (ATP-dependent DNA/RNA helicase)
- RPL12B (60S ribosomal protein uL11 RPL12B)
- DXO1 (Dxo1p)
- NOP12 (rRNA-processing protein NOP12)
- MTG1 (putative GTPase MTG1)
- TOM1 (E3 ubiquitin-protein ligase TOM1)
- RPL36B (60S ribosomal protein eL36 RPL36B)
- RPL16A (60S ribosomal protein uL13 RPL16A)
- RAT1 (ssRNA exonuclease RAT1)
- RPL17A (60S ribosomal protein uL22 RPL17A)
- HIT1 (Hit1p)
- IPI3 (chromatin-binding/pre-rRNA-processing protein IPI3)
- RPL6A (60S ribosomal protein eL6 RPL6A)
- RPL11A (60S ribosomal protein uL5 RPL11A)
- TSR2 (Tsr2p)
- REX4 (putative 3'-5' exonuclease)
- RPL25 (60S ribosomal protein uL23 RPL25)
- RPL36A (60S ribosomal protein eL36 RPL36A)
- RPL40A (ubiquitin-60S ribosomal protein eL40 RPL40A fusion protein)
- MRM2 (21S rRNA (uridine2791-2'-O) methyltransferase)
- YVH1 (tyrosine protein phosphatase YVH1)
- NOP53 (Nop53p)
- SNF6 (Snf6p)
- RRP15 (rRNA-processing protein RRP15)
- RPL37A (60S ribosomal protein eL37 RPL37A)
- SPB1 (27S pre-rRNA (guanosine2922-2'-O)-methyltransferase)
- RPS26A (40S ribosomal protein eS26 RPS26A)
- LAS1 (rRNA-processing protein LAS1)
- RPL40B (ubiquitin-60S ribosomal protein eL40 RPL40B fusion protein)
- POL5 (DNA-directed DNA polymerase)
- NCL1 (tRNA (cytosine-C5-)-methyltransferase)
- RPL8B (60S ribosomal protein eL8 RPL8B)
- RRP17 (rRNA-processing protein RRP17)
- RPL15B (60S ribosomal protein eL15 RPL15B)
- LSG1 (ribosome biogenesis GTPase LSG1)
- DBP7 (putative ATP-dependent RNA helicase)
- RSA4 (Rsa4p)
- DBP3 (RNA-dependent ATPase DBP3)
- DBP10 (ATP-dependent RNA helicase DBP10)
- RPP0 (60S ribosomal protein uL10 RPP0)
- RPL35B (60S ribosomal protein uL29 RPL35B)
- REA1 (AAA family ATPase midasin)
- RPL15A (60S ribosomal protein eL15 RPL15A)
- IPI1 (Ipi1p)
- BRX1 (ribosome biogenesis protein BRX1)
- RPF2 (rRNA-binding ribosome biosynthesis protein RPF2)
- RAI1 (decapping nuclease)
- RPL10 (60S ribosomal protein uL16 RPL10)
- MRH4 (ATP-dependent RNA helicase)
- RSA1 (Rsa1p)
- GRC3 (polynucleotide 5'-hydroxyl-kinase)
- MAM33 (Mam33p)
- RRP5 (Rrp5p)
- RPL16B (60S ribosomal protein uL13 RPL16B)
- SPB4 (ATP-dependent RNA helicase SPB4)
- DRS1 (putative ATP-dependent RNA helicase)
- RPL37B (60S ribosomal protein eL37 RPL37B)
- RPL35A (60S ribosomal protein uL29 RPL35A)
- RPL11B (60S ribosomal protein uL5 RPL11B)
- RPF1 (rRNA-binding ribosome biosynthesis protein RPF1)
- RPL3 (60S ribosomal protein uL3 RPL3)
- MRPL4 (mitochondrial 54S ribosomal protein uL29m MRPL4)
- RPL17B (60S ribosomal protein uL22 RPL17B)
- BCD1 (Bcd1p)
- RPS26B (40S ribosomal protein eS26 RPS26B)
